Relations of Homo sapiens IGSF11 in MSigDB transcription factor motif sets, through Pathway Commons

IGSF11 has its expression controlled by LEF1.